jund
Homo sapiens, Harmonizome dataset GeneRIF Biological Term Annotations

jun D proto-oncogene. The protein encoded by this intronless gene is a member of the JUN family, and a functional component of the AP1 transcription factor complex. This protein has been proposed to protect cells from p53-dependent senescence and apoptosis. Alternative translation initiation site usage results in the production of different isoforms (PMID:12105216). [provided by RefSeq, Nov 2013] (NCBI Entrez Gene Database, 3727)

Set type: biological term
Association: gene-biological term associations from literature-supported statements describing functions of genes
Measurement: association by literature curation

Genes (47):
- LILRB1 (leukocyte immunoglobulin like receptor B1)
- FOSL2 (FOS like 2, AP-1 transcription factor subunit)
- CCKBR (cholecystokinin B receptor)
- KMT2A (lysine methyltransferase 2A)
- PRKCQ (protein kinase C theta)
- PPARG (peroxisome proliferator activated receptor gamma)
- TJP1 (tight junction protein 1)
- BAG3 (BAG cochaperone 3)
- NFE2 (nuclear factor, erythroid 2)
- NFE2L2 (NFE2 like bZIP transcription factor 2)
- RHOH (ras homolog family member H)
- CCR4 (C-C motif chemokine receptor 4)
- KAT2B (lysine acetyltransferase 2B)
- CCAR1 (cell division cycle and apoptosis regulator 1)
- HMOX1 (heme oxygenase 1)
- NR4A1 (nuclear receptor subfamily 4 group A member 1)
- MEN1 (menin 1)
- JUN (Jun proto-oncogene, AP-1 transcription factor subunit)
- HIF1A (hypoxia inducible factor 1 subunit alpha)
- JUND (JunD proto-oncogene, AP-1 transcription factor subunit)
- SIN3A (SIN3 transcription regulator family member A)
- ITGAX (integrin subunit alpha X)
- CLDN4 (claudin 4)
- IVL (involucrin)
- LORICRIN (loricrin cornified envelope precursor protein)
- IL6 (interleukin 6)
- NOS2 (nitric oxide synthase 2)
- PRKCD (protein kinase C delta)
- PLEKHO1 (pleckstrin homology domain containing O1)
- NOTCH2 (notch receptor 2)
- RABEP2 (rabaptin, RAB GTPase binding effector protein 2)
- MYC (MYC proto-oncogene, bHLH transcription factor)
- NQO2 (N-ribosyldihydronicotinamide:quinone dehydrogenase 2)
- JUNB (JunB proto-oncogene, AP-1 transcription factor subunit)
- DNAJB2 (DnaJ heat shock protein family (Hsp40) member B2)
- GNRH1 (gonadotropin releasing hormone 1)
- PRKCH (protein kinase C eta)
- CAPZA1 (capping actin protein of muscle Z-line subunit alpha 1)
- FOSL1 (FOS like 1, AP-1 transcription factor subunit)
- RCAN1 (regulator of calcineurin 1)
- AGT (angiotensinogen)
- TGFBR3 (transforming growth factor beta receptor 3)
- FOS (Fos proto-oncogene, AP-1 transcription factor subunit)
- MYOG (myogenin)
- MMP7 (matrix metallopeptidase 7)
- TERT (telomerase reverse transcriptase)
- CCNE1 (cyclin E1)
